THAP10 (THAP domain containing 10)
Homo sapiens, ChEA3 tissue library, prostate

Content: genes co-expressed with the factor in samples of this tissue

Co-expressed genes (300):
EMC6, GTF2A2, RP11-564D11.3, FBXO45, POGLUT2, GPN3, RMI1, EID2, TRUB1, RPA1, GOT1, MIS12, C9orf40, GHITM, POLE3, MRPL51, KIFBP, COX5A, CAAP1, YARS2, YWHAE, NSMCE3, TAF5, SEPHS1, PRPS1,
MRPL16, AIMP2, SWI5, PET117, ACTL6A, TAF9, HMBS, GTF2A1, JPT1, CMC4, ZNF287, CCT6A, TEX30, VBP1, MRPL45, MOSPD1, PEX12, COPS3, NPM1, CCNB2, RPL4, PPIA, LYSMD2, EID1, SLC25A5,
DHFR, RNF113A, PSMD10, C11orf98, TOMM22, PSMA4, MRM2, TXNL4A, PIH1D2, PPP6C, DDX28, TSFM, SPDL1, ISOC1, C4orf46, DCK, ABITRAM, ZW10, ASNS, YEATS4, MRPL40, DLAT, NOL11, NCAPG2, MTPN,
UQCRFS1, WRAP53, ECHS1, CDKN2D, TIGD3, ZBTB6, COQ2, TMEM106C, RPS2P5, MBLAC2, DSCC1, MTFR2, PTTG1, ETV2, IL17D, GPAM, C1QBP, ATP5F1C, TRIAP1, NDUFAF1, EIF2S2, HINT2, MCMBP, PSMG1, GON7,
UBE2S, SDHD, NUP62CL, SMG8, DPCD, TIPIN, HCCS, SAC3D1, PPP2CA, ATP5F1B, DCUN1D5, PRIM1, XRCC6, STRAP, C1DP1, MRM3, PRELID3B, SPIN2B, ARMC1, OIP5, MRPL58, STK32C, PTGES3, HNRNPF, MGME1,
CENPQ, CCT2, PDXP, RFXAP, HSDL2, PSMC2, ENOPH1, FANCI, GLE1, MMGT1, FEN1, MRPL37, RCN2, NT5C3B, RMDN3, CKLF-CMTM1, H2AZ1, POLR3F, DCLRE1A, PDCD2L, PDCD5, SLBP, CCNB1, RP11-266L9.4, YWHAG,
UBR7, CCNA2, EIF4H, TMEM126A, TK1, FIGNL1, PDZD11, SLC9A6, ERAL1, SMNDC1, KPNA2, SLC25A11, NDUFA8, TWF1, LRR1, GFM2, LYSET, EMC7, NCAPG, CDK5, BTF3, SRR, RARS1, FKBP3, CPSF3,
NDUFA12, KARS1, MRPL12, NUSAP1, TIMM23, RRM1, CSTF2, MAPRE1, PARPBP, FN3KRP, MTFR1, EPRS1, ARL3, LAGE3, HASPIN, UQCC4, RPL6, COPZ1, DOLK, CENPH, PRDX3, RHNO1, SMIM45, HMMR, RFC3,
HAUS6, GARS1, TMX2, B3GLCT, SLC25A14, ARHGAP19, CDC23, PIERCE1, RP5-1028K7.3, SKA3, MPDU1, GALR2, FAF2, VAMP7, ZBED8, COPS2, RUVBL1, CACYBP, RPL26L1, COX10, GTF2E2, BUD31, MTCH2, RGS9BP, XTBD1,
HSF2, NAA20, CBX3, CCDC87, RRAGA, SLC71A2, APEX1, ZNF232, ZNHIT2, CDC123, PBK, FAM174C, NDUFAB1, ZNF511, CDC6, NHP2, NRL, EIF3M, ATIC, C19orf73, POLR3B, RACGAP1, ELAVL1, AFG3L2, SHBG,
MRPS16, ZFP1, DBR1, PTPMT1, SLF1, TMEM203, ARPC1A, RP11-111K18.1, RP11-423H2.1, PRPSAP2, CDCA2, SMIM13, MAGEF1, GSS, GGH, KIF4A, MELK, MRPL15, RFC4, PIGW, NARS1, C5orf15, TCF19, RBM18, POP4,
NIPA2, ETFRF1, DOLPP1, RAB5IF, MRPL47, HMCES, AFG2B, ATF1, TSG101, MDH2, TIMELESS, SMKR1, MAD2L1, HAX1, FH, IFT52, POP7, CISD2, RTN4IP1, PELO, DLD, MTHFS, ODAD3, SHMT1, BBS10
